recombinase activating gene 2 deficiency
Homo sapiens, GenCC gene-disease validity submissions

Identifier: MONDO:0000573

Genes (1):
- RAG2 (recombination activating 2): definitive (autosomal recessive, ClinGen) PMID:1547487 PMID:8521468; strong (autosomal recessive, PanelApp Australia) PMID:8810255 PMID:9630231; definitive (autosomal recessive, Natera)
